hormone secretion (GO:0046879)
Rattus norvegicus, miEAA, GO Annotations indirect mature

microRNAs (7):
- rno-miR-497-5p
- rno-miR-181a-5p
- rno-miR-29c-3p
- rno-miR-29a-3p
- rno-miR-24-3p
- rno-miR-29b-3p
- rno-miR-298-5p
